PMC4989457-13073 2016 339 MOESM9 ESM.xls-MITF- SURVIVAL-Gene Id HUGO ID MITF
Homo sapiens, Enrichr library Rummagene transcription factors

Study: PMC4989457
Set type: gene sets mined from supplementary tables of open-access papers
Resource: https://rummagene.com/

Genes (43):
- ZNF45 (zinc finger protein 45)
- ARHGEF26 (Rho guanine nucleotide exchange factor 26)
- TBL2 (transducin beta like 2)
- USPL1 (ubiquitin specific peptidase like 1)
- SYNE3 (spectrin repeat containing nuclear envelope family member 3)
- PYROXD2 (pyridine nucleotide-disulphide oxidoreductase domain 2)
- ARHGEF3 (Rho guanine nucleotide exchange factor 3)
- MITF (melanocyte inducing transcription factor)
- GTF3C2 (general transcription factor IIIC subunit 2)
- FAT2 (FAT atypical cadherin 2)
- SSBP2 (single stranded DNA binding protein 2)
- ZMYM1 (zinc finger MYM-type containing 1)
- MARF1 (meiosis regulator and mRNA stability factor 1)
- ARHGEF11 (Rho guanine nucleotide exchange factor 11)
- TIPRL (TOR signaling pathway regulator)
- GFM1 (G elongation factor mitochondrial 1)
- NCOA2 (nuclear receptor coactivator 2)
- CEP70 (centrosomal protein 70)
- SERPINA3 (serpin family A member 3)
- SLC16A14 (solute carrier family 16 member 14)
- SLC45A2 (solute carrier family 45 member 2)
- SIL1 (SIL1 nucleotide exchange factor)
- RECK (reversion inducing cysteine rich protein with kazal motifs)
- BOLA2B (bolA family member 2B)
- TRPV4 (transient receptor potential cation channel subfamily V member 4)
- MADD (MAP kinase activating death domain)
- LAMB3 (laminin subunit beta 3)
- PLCB3 (phospholipase C beta 3)
- ZBTB14 (zinc finger and BTB domain containing 14)
- SMIM13 (small integral membrane protein 13)
- SP3 (Sp3 transcription factor)
- KIF21A (kinesin family member 21A)
- MICAL3 (microtubule associated monooxygenase, calponin and LIM domain containing 3)
- FRMD4B (FERM domain containing 4B)
- UROS (uroporphyrinogen III synthase)
- SKIL (SKI like proto-oncogene)
- MFSD6 (major facilitator superfamily domain containing 6)
- ZNF12 (zinc finger protein 12)
- ZNF638 (zinc finger protein 638)
- PLCL2 (phospholipase C like 2)
- PSME4 (proteasome activator subunit 4)
- VPS54 (VPS54 subunit of GARP complex)
- BOLA2 (bolA family member 2)
